Organism: Homo sapiens
Source: Harmonizome dataset InterPro Predicted Protein Domain Annotations
Set type: protein domain
Association: protein-protein domain associations by sequence similarity to domain signatures
Measurement: association by computational motif search

Genes (37):
DIRAS2 RIT1 RASD2 RASL10A RAP1A RASL11A RASL10B GEM REM1 NKIRAS1 RASL12 RRAS RIT2 RASD1 ERAS RAP2A RALB HRAS RRAS2 DIRAS1 RHEB RAP1B MRAS REM2 AGAP3
RERGL RAP2B DIRAS3 NKIRAS2 RALA NRAS KRAS RHEBL1 RERG RAP2C RRAD RASL11B

Gene set: Small GTPase superfamily, Ras type
Link: https://www.ebi.ac.uk/interpro/entry/IPR020849
